GO term: galactosylxylosylprotein 3-beta-galactosyltransferase activity
Species: Xenopus laevis
Database: Gene Ontology annotations
Description: Catalysis of the reaction: 4-beta-D-galactosyl-O-beta-D-xylosylprotein + UDP-galactose = 3-beta-D-galactosyl-4-beta-D-galactosyl-O-beta-D-xylosylprotein + UDP.
Identifier: GO:0047220
Parent terms: is a UDP-galactosyltransferase activity; is a catalytic activity, acting on a glycoprotein
Aspect: molecular function
Evidence codes: IEA electronic annotation

Genes annotated directly (2):
- b3galt6.L (Beta-1,3-galactosyltransferase 6 L homeolog): enables, IEA
- b3galt6.S (Beta-1,3-galactosyltransferase 6 S homeolog): enables, IEA
